Organism: Homo sapiens
Source: DisGeNET, all sources
Class: Finding

Score 0.1 to 0.3 (73):
ACTA1, BIN1, BRAF, CAPN3, COL12A1, DPAGT1, EMD, EYA1, FHL1, FLNA, FLNB, FRG1, GFPT1, ITGA7, KCNJ2, LAMB2, LMNA, MYH7, MYL2, NEB, OPA1, PAX1, PAX3, POLG, PTPN11,
RAF1, RYR1, SGCA, SGCB, SGCD, SGCG, TBX2, TK2, TPM2, TPM3, TRPS1, TTN, VCP, DYSF, COLQ, SQSTM1, HACD1, CUL7, GNE, DNM1L, SPEG, KLHL41, SEPTIN9, SYNE2, SYNE1,
SMCHD1, OBSL1, TNPO3, ATP6V0A2, GMPPB, POMT2, MAP3K20, POGLUT1, SELENON, PRR12, TRPV4, FKRP, TMEM43, PYROXD1, C19orf12, CCDC8, MYPN, ALG2, LGI4, ALG14, ANO5, KBTBD13, CRPPA

Disease: Winged scapula
UMLS: C0240953
